G-MEL
Homo sapiens, Harmonizome dataset COSMIC Cell Line Gene CNV Profiles

cell line derived from -666 (Catalogue of Somatic Mutations In Cancer)

Set type: cell line
Association: gene-cell line associations by copy number variation of gene across cell lines
Measurement: copy number variation by microarray

Low copy number (1):
BNC2
